Organism: Rattus norvegicus
Source: Rat Genome Database, Mammalian Phenotype annotations

Genes whose perturbation gives this phenotype (1):
- Pmch (pro-melanin-concentrating hormone): PMID:23555928

Phenotype: decreased adipose tissue noradrenaline turnover
any reduction in the process by which noradrenaline is broken down and renewed in the adipose tissue
Identifier: MP:0021022
Synonyms: decreased adipose tissue norepinephrine turnover; reduced adipose tissue noradrenaline turnover
Parent terms: is a abnormal adipose tissue noradrenaline turnover
